Organism: Drosophila melanogaster
Source: Alliance of Genome Resources disease annotations
Evidence codes: IEA electronic annotation

Associated genes (1):
- Cad99C (Cadherin 99C): implicated via orthology, IEA based on PCDH15 (Hsa), Pcdh15 (Mmu), pcdh15b (Dre)

Disease: Usher syndrome type 1F
An Usher syndrome type 1 that has material basis in caused by homozygous or compound heterozygous mutation in the PCDH15 gene on chromosome 10q.
Identifier: DOID:0110832
Synonyms: USH1F; Usher syndrome type IF
Parent terms: is a Usher syndrome type 1
